# chromatin silencing at rdna

Organism: Homo sapiens
Source: Harmonizome dataset GO Biological Process Annotations 2015
Set type: biological process

Repression of transcription of ribosomal DNA by altering the structure of chromatin. (Gene Ontology, GO_0000183)

Genes (11):
- SMARCA5 (SNF2 related chromatin remodeling ATPase 5)
- SIRT2 (sirtuin 2)
- TAF1A (TATA-box binding protein associated factor, RNA polymerase I subunit A)
- TAF1D (TATA-box binding protein associated factor, RNA polymerase I subunit D)
- SUV39H1 (SUV39H1 histone lysine methyltransferase)
- TBP (TATA-box binding protein)
- RRP8 (ribosomal RNA processing 8)
- TAF1B (TATA-box binding protein associated factor, RNA polymerase I subunit B)
- SIRT1 (sirtuin 1)
- BAZ2A (bromodomain adjacent to zinc finger domain 2A)
- TAF1C (TATA-box binding protein associated factor, RNA polymerase I subunit C)

Link: http://amigo.geneontology.org/amigo/term/GO:0000183
